15-oxoprostaglandin 13-reductase [NAD(P)+] activity
Sus scrofa, Gene Ontology annotations

Catalysis of the reaction: 13,14-dihydro-15-oxo-prostaglandin E2 + NAD(P)+ = 15-oxoprostaglandin E2 + H+ + NAD(P)H.

Identifier: GO:0047522
Synonyms: (5Z)-(15S)-11alpha-hydroxy-9,15-dioxoprostanoate:NAD(P)+ delta13-oxidoreductase activity; 15-oxo-Delta(13)-prostaglandin reductase activity; 15-oxoprostaglandin 13-oxidase [NAD(P)+] activity; 15-oxoprostaglandin 13-oxidase activity
Parent terms: is a oxidoreductase activity, acting on the CH-CH group of donors, NAD or NADP as acceptor
Aspect: molecular function
Evidence codes: EXP inferred from experiment; IBA biological aspect of ancestor; IDA direct assay; IEA electronic annotation

Genes annotated directly (3):
- PTGR1 (prostaglandin reductase 1): enables, IDA PMID:11688989; EXP PMID:9461497; IEA; IBA
- PTGR2 (prostaglandin reductase 2): enables, IEA; IBA
- PTGR3 (prostaglandin reductase 3): enables, IEA; IBA
